Organism: Mus musculus
Source: TransmiR v3, literature

Activated microRNAs (1):
- mmu-mir-499: PMID 23676496

Transcription factor: Esrrb (estrogen related receptor, beta)
